Organism: Homo sapiens
Source: Harmonizome dataset HMDB Metabolites of Enzymes
Set type: metabolite
Association: protein-metabolite associations by manual literature curation
Measurement: association by literature curation

Genes (34):
- MOGAT1 (monoacylglycerol O-acyltransferase 1)
- CPT2 (carnitine palmitoyltransferase 2)
- MOGAT3 (monoacylglycerol O-acyltransferase 3)
- APOA4 (apolipoprotein A4)
- APOA1 (apolipoprotein A1)
- PNPLA3 (patatin like domain 3, 1-acylglycerol-3-phosphate O-acyltransferase)
- LPL (lipoprotein lipase)
- PNLIP (pancreatic lipase)
- P4HB (prolyl 4-hydroxylase subunit beta)
- DGAT1 (diacylglycerol O-acyltransferase 1)
- APOC3 (apolipoprotein C3)
- LIPE (lipase E, hormone sensitive type)
- PNPLA4 (patatin like domain 4, phospholipase and triacylglycerol lipase)
- CEL (carboxyl ester lipase)
- MOGAT2 (monoacylglycerol O-acyltransferase 2)
- CETP (cholesteryl ester transfer protein)
- LIPG (lipase G, endothelial type)
- APOE (apolipoprotein E)
- CES1 (carboxylesterase 1)
- CD36 (CD36 molecule (CD36 blood group))
- MGLL (monoglyceride lipase)
- APOB (apolipoprotein B)
- LIPF (lipase F, gastric type)
- SLC27A1 (solute carrier family 27 member 1)
- PNLIPRP2 (pancreatic lipase related protein 2 (gene/pseudogene))
- CPT1A (carnitine palmitoyltransferase 1A)
- MTTP (microsomal triglyceride transfer protein)
- PNLIPRP1 (pancreatic lipase related protein 1)
- LIPA (lipase A, lysosomal acid type)
- APOA5 (apolipoprotein A5)
- CPT1B (carnitine palmitoyltransferase 1B)
- LIPC (lipase C, hepatic type)
- PLB1 (phospholipase B1)
- DGAT2 (diacylglycerol O-acyltransferase 2)

Set: TG(20:4(5Z,8Z,11Z,14Z)/18:3(9Z,12Z,15Z)/20:4(5Z,8Z,11Z,14Z))
Link: http://www.hmdb.ca/metabolites/HMDB54265
